Organism: Mus musculus
Source: DIANA-TarBase v9

Targets supported by HITS-CLIP (12):
- 2900026A02Rik (RIKEN cDNA 2900026A02 gene)
- Arid2 (AT-rich interaction domain 2)
- Dip2b (disco interacting protein 2 homolog B)
- Foxo3 (forkhead box O3)
- Krt17 (keratin 17)
- Rnf222 (ring finger protein 222)
- Smc1a (structural maintenance of chromosomes 1A)
- Tab2 (TGF-beta activated kinase 1/MAP3K7 binding protein 2)
- Tenm2 (teneurin transmembrane protein 2)
- Zbtb18 (zinc finger and BTB domain containing 18)
- Zfp292 (zinc finger protein 292)
- Zfp91 (zinc finger protein 91)

microRNA: mmu-miR-7232-3p
